Organism: Homo sapiens
Source: GTRD 20.06 (part 4 of 6)
Method: at least one ChIP-seq meta-cluster of the factor in the promoter, -1000 to +100 bp from the transcription start site

Bound genes, continued:
H2AJ, H2AL3, H2AX, H2AZ2, H2AZ2-DT, H2BC10, H2BC11, H2BC12, H2BC13, H2BC14, H2BC15, H2BC16P, H2BC17, H2BC18, H2BC21, H2BC26, H2BC3, H2BC4, H2BC5, H2BC6, H2BC7, H2BC8, H2BW2, H3-3A, H3-3B,
H3C1, H3C10, H3C11, H3C12, H3C4, H3C9P, H3P19, H3P9, H3Y1, H4C1, H4C11, H4C12, H4C13, H4C16, H4C2, H4C3, H4C4, H4C5, H4C6, H4C8, H6PD, HAAO, HACD2, HACD3, HACE1,
HACL1, HACL2, HADH, HADHA, HADHAP1, HADHB, HAGH, HAGHL, HAP1, HAPLN1, HAPSTR2, HAR1B, HARBI1, HARS1, HARS2, HAS2-AS1, HASPIN, HAUS1, HAUS2, HAUS3, HAUS4, HAUS5, HAUS5-DT, HAUS6, HAUS8,
HAX1, HBEGF, HBM, HBP1, HBS1L, HCFC1, HCFC1-AS1, HCFC1R1, HCFC2, HCG15, HCG18, HCG25, HCG27, HCK, HCLS1, HCN1, HCN3, HCP5, HCRTR1, HCST, HDAC1, HDAC10, HDAC11, HDAC2, HDAC4,
HDAC4-AS1, HDAC5, HDAC7, HDAC8, HDAC9, HDC, HDDC2, HDDC3, HDGF, HDGFL2, HDHD5-AS1, HDLBP, HEATR1, HEATR3, HEATR5A, HEATR5A-DT, HEATR5B, HEATR6, HEBP2, HECA, HECTD1, HECTD3, HECTD4, HECW1, HECW1-IT1,
HECW2, HEG1, HEIH, HELB, HELQ, HELZ, HELZ2, HEMK1, HENMT1, HERC1, HERC3, HERC4, HERC6, HERPUD1, HERPUD2, HERPUD2-AS1, HES1, HES4, HES7, HESX1, HEXA, HEXA-AS1, HEXB, HEXIM1, HEXIM2,
HEY1, HEY2, HEYL, HFE, HGFAC, HGH1, HGS, HGSNAT, HHAT, HHATL, HHATL-AS1, HHEX, HHIP, HHLA1, HIBCH, HIC1, HIF1A-AS3, HIF1AN, HIGD1A, HIGD2A, HIGD2B, HIKESHI, HILPDA, HILPDA-AS1, HINFP,
HINT1, HINT2, HINT3, HIP1, HIPK1, HIPK1-AS1, HIPK3, HIRA, HIRIP3, HIST1H3B, HIST1H3C, HIST2H2AA3, HIVEP1, HIVEP2, HIVEP3, HJURP, HJV, HK1, HK3, HLA-B, HLA-C, HLA-DMA, HLA-DMB, HLA-DOA, HLA-DPA1,
HLA-DPB1, HLA-DPB2, HLA-DRA, HLA-DRB1, HLA-E, HLTF, HLTF-AS1, HLX, HM13, HM13-IT1, HMBOX1, HMBS, HMCES, HMG20B, HMGA1, HMGA2-AS1, HMGB1, HMGB1P23, HMGB1P31, HMGB2, HMGB3P18, HMGB3P22, HMGCL, HMGCLL1, HMGCR,
HMGCS1, HMGCS2, HMGN1, HMGN1P32, HMGN1P5, HMGN2, HMGN3, HMGN3-AS1, HMGN4, HMGN5, HMGXB3, HMGXB4, HMMR, HMOX1, HMOX2, HMSD, HMX3, HNF1A, HNF1A-AS1, HNF1B, HNF4G, HNRNPA0, HNRNPA1, HNRNPA1P49, HNRNPA2B1,
HNRNPA3, HNRNPA3P7, HNRNPAB, HNRNPC, HNRNPCP10, HNRNPD, HNRNPDL, HNRNPF, HNRNPH1, HNRNPH1P1, HNRNPH3, HNRNPK, HNRNPKP3, HNRNPL, HNRNPLL, HNRNPM, HNRNPU, HNRNPUL1, HNRNPUL2, HNRNPUL2-BSCL2, HOMER1, HOMER2, HOMEZ, HOOK2, HOOK3,
HOXA1, HOXA10, HOXA10-AS, HOXA11, HOXA11-AS, HOXA13, HOXA4, HOXA5, HOXA9, HOXB-AS1, HOXB2, HOXB5, HOXB6, HOXC10, HOXC4, HOXC5, HOXD8, HOXD9, HP, HPCAL1, HPCAL4, HPD, HPDL, HPF1, HPN,
HPRT1, HPS1, HPS3, HPS4, HPS5, HR, HRAT17, HRCT1, HRH1, HRH4, HROB, HS1BP3, HS1BP3-IT1, HS2ST1, HS3ST1, HS3ST4, HS3ST5, HS6ST1, HS6ST3, HSBP1, HSCB, HSD11B1, HSD11B1-AS1, HSD11B1L, HSD11B2,
HSD17B1, HSD17B1-AS1, HSD17B10, HSD17B11, HSD17B12, HSD17B14, HSD17B6, HSD17B7, HSD17B8, HSD3B1, HSD3B7, HSD52, HSDL1, HSDL2, HSF1, HSF2BP, HSH2D, HSP90AA1, HSP90AA6P, HSP90AB1, HSP90B1, HSPA13, HSPA1A, HSPA1B, HSPA1L,
HSPA2, HSPA2-AS1, HSPA4, HSPA4L, HSPA5, HSPA5-DT, HSPA6, HSPA8, HSPA9, HSPB1, HSPB6, HSPB7, HSPB8-AS1, HSPB9, HSPBAP1, HSPBP1, HSPD1, HSPE1, HSPE1-MOB4, HSPH1, HTATIP2, HTD2, HTR1A, HTR1B, HTR1D,
HTR3D, HTR5A, HTR7, HTRA1, HTRA2, HTRA4, HTT, HTT-AS, HUS1, HUS1B, HUWE1, HYAL3, HYCC1, HYCC2, HYDIN, HYI, HYI-AS1, HYLS1, HYOU1, HYPK, IARS1, IARS2, IBA57, IBA57-DT, IBTK,
ICA1, ICA1L, ICAM1, ICAM2, ICAM3, ICAM4, ICE1, ICE2, ID1, ID2, ID2-AS1, ID3, IDH1, IDH1-AS1, IDH2, IDH3A, IDH3B, IDI1, IDUA, IER2, IER5, IER5L, IFFO1, IFI16, IFI27L1,
IFI30, IFI35, IFI44, IFI44L, IFI6, IFIH1, IFIT1, IFIT2, IFIT3, IFIT5, IFITM1, IFITM2, IFNAR2, IFNGR1, IFNGR2, IFRD1, IFRD2, IFT122, IFT140, IFT172, IFT20, IFT25, IFT27, IFT38, IFT43,
IFT46, IFT52, IFT54, IFT56, IFT70A, IFT70B, IFT74, IFT80, IFTAP, IGBP1, IGDCC4, IGF1R, IGF2, IGF2-AS, IGF2BP3, IGF2R, IGFBP4, IGFBP6, IGFBP7, IGFBP7-AS1, IGFL2-AS1, IGFL3, IGFL4, IGFLR1, IGHA1,
IGHA2, IGHD1-20, IGHD4-4, IGHD6-19, IGHG3, IGHMBP2, IGHV3-64D, IGHV4-4, IGHVII-51-2, IGHVIII-25-1, IGKC, IGLC2, IGLL1, IGLV1-47, IGLV1-51, IGLV11-55, IGLV3-21, IGLV3-22, IGLV3-9, IGLV4-3, IGLV4-69, IGLV6-57, IGLV7-43, IGLV7-46, IGLV9-49,
IGLVIV-65, IK, IKBKB, IKBKB-DT, IKBKE, IKBKG, IKZF1, IKZF2, IKZF3, IKZF4, IKZF5, IL10, IL10RA, IL10RB, IL11, IL11RA, IL12A, IL12A-AS1, IL12RB1, IL12RB2, IL15, IL16, IL17B, IL17RA, IL18BP,
IL18R1, IL19, IL1B, IL1R1, IL1RN, IL21R, IL23A, IL23R, IL27, IL2RA, IL2RB, IL31RA, IL33R, IL3RA, IL40, IL4I1, IL4R, IL5, IL6R, IL6R-AS1, IL6ST, IL6ST-DT, IL7R, ILDR2, ILF2,
ILF3, ILF3-DT, ILK, ILKAP, ILRUN, ILRUN-AS1, IMMP2L, IMMT, IMP3, IMP4, IMPA1, IMPDH1, IMPDH2, IMPG1, INAVA, INCA1, INCENP, INF2, ING1, ING2, ING2-DT, ING4, ING5, INHBE, INKA2,
INKA2-AS1, INO80, INO80B, INO80B-WBP1, INO80C, INO80D, INO80E, INPP1, INPP4A, INPP4B, INPP5A, INPP5B, INPP5D, INPP5E, INPP5F, INPP5K, INPPL1, INSIG1, INSIG1-DT, INSIG2, INSL6, INTS1, INTS10, INTS12, INTS13,
INTS14, INTS15, INTS2, INTS3, INTS4, INTS5, INTS6, INTS6-AS1, INTS6L, INTS6P1, INTS7, INTS8, INTS9, INTU, INVS, IP6K2, IPCEF1, IPO11, IPO13, IPO4, IPO5, IPO7, IPO8, IPO9, IPO9-AS1,
IPPK, IQCB1, IQCE, IQCH, IQCH-AS1, IQCK, IQCN, IQGAP1, IQGAP2, IQGAP3, IQSEC1, IRAG1, IRAG1-AS1, IRAG2, IRAK1, IRAK1BP1, IRAK3, IRAK4, IREB2, IRF1, IRF2, IRF2-DT, IRF2BP1, IRF2BP2, IRF3,
IRF4, IRF5, IRF6, IRF7, IRF8, IRF9, IRGM, IRGQ, IRS1, IRS2, IRX3, IRX4, ISCA1, ISCA2, ISG15, ISG20, ISG20L2, ISLR2, ISOC2, IST1, ISY1, ISY1-RAB43, ITFG1, ITFG2, ITFG2-AS1,
ITGA1, ITGA10, ITGA11, ITGA3, ITGA4, ITGA5, ITGA7, ITGA9, ITGA9-AS1, ITGAE, ITGAL, ITGAM, ITGAV, ITGAX, ITGB1, ITGB1-DT, ITGB1BP1, ITGB1BP2, ITGB2, ITGB2-AS1, ITGB3, ITGB3BP, ITGB4, ITGB5, ITGB7,
ITGB8, ITIH1, ITIH4, ITK, ITLN2, ITM2B, ITM2C, ITPK1, ITPKA, ITPKB, ITPKB-IT1, ITPKC, ITPR1, ITPR1-DT, ITPR2, ITPRID1, ITPRID2, ITPRIP, ITPRIPL1, ITPRIPL2, ITSN1, ITSN2, IVD, IVNS1ABP, IWS1,
IZUMO4, JADE1, JAGN1, JAK1, JAK2, JAK3, JAKMIP1-DT, JAML, JARID2, JARID2-AS1, JCHAIN, JDP2, JKAMP, JMJD1C, JMJD4, JMJD6, JMJD8, JMY, JOSD1, JOSD2, JPH2, JPH3, JPT1, JPX, JRK,
JRKL, JSRP1, JTB, JTB-DT, JUN, JUNB, JUND, JUP, KALRN, KANK1, KANK1-AS1, KANK2, KANSL1, KANSL1-AS1, KANSL1L, KANSL2, KANSL3, KANTR, KARS1, KASH5, KAT14, KAT2A, KAT5, KAT6A, KAT6B,
KAT7, KAT8, KATNA1, KATNAL1, KATNB1, KATNBL1, KATNBL1P5, KATNIP, KAZALD1, KAZALD1-DT, KBTBD11-OT1, KBTBD12, KBTBD2, KBTBD3, KBTBD4, KBTBD6, KBTBD6-DT, KBTBD7, KC6, KCMF1, KCNA2, KCNAB1, KCNAB2, KCNC3, KCNE1,
KCNE3, KCNE4, KCNF1, KCNG1, KCNH1, KCNH2, KCNH5, KCNIP2, KCNIP2-AS1, KCNIP4, KCNJ11, KCNJ15, KCNJ2, KCNJ2-AS1, KCNJ3, KCNJ5-AS1, KCNJ9, KCNK1, KCNK10, KCNK12, KCNK2, KCNK5, KCNMA1, KCNMA1-AS1, KCNMB2,
KCNN2, KCNN3, KCNN4, KCNQ1OT1, KCNQ2, KCNQ4, KCNS1, KCNS3, KCNT1, KCNU1, KCP, KCTD1, KCTD10, KCTD11, KCTD12, KCTD16, KCTD18, KCTD20, KCTD21, KCTD21-AS1, KCTD3, KCTD5, KCTD6, KCTD7, KCTD8,
KCTD9, KDELR1, KDELR2, KDM1A, KDM2A, KDM2B, KDM3A, KDM3B, KDM4A, KDM4B, KDM4C, KDM4D, KDM5A, KDM5B, KDM5C, KDM5D, KDM6A, KDM6B, KDM7A, KDM8, KDR, KDSR, KEAP1, KGD4, KHDC1,
KHDC1L, KHDC4, KHDRBS1, KHDRBS2, KHDRBS3, KHNYN, KHSRP, KIAA0040, KIAA0232, KIAA0319, KIAA0319L, KIAA0408, KIAA0513, KIAA0586, KIAA0825, KIAA0930, KIAA1143, KIAA1191, KIAA1217, KIAA1328, KIAA1586, KIAA1755, KIAA2012, KIAA2013, KIDINS220,
KIF13A, KIF15, KIF17, KIF18A, KIF18B, KIF19, KIF1A, KIF1C, KIF20A, KIF20B, KIF21A, KIF21B, KIF22, KIF23, KIF23-AS1, KIF26A, KIF26B, KIF26B-AS1, KIF27, KIF2A, KIF2C, KIF3B, KIF3C, KIF9, KIFAP3,
KIFBP, KIFC1, KIFC2, KIFC3, KIN, KIR3DX1, KIRREL3, KITLG, KIZ, KLC1, KLC2, KLC4, KLF10, KLF11, KLF13, KLF17P2, KLF2, KLF2-DT, KLF3, KLF4, KLF5, KLF6, KLF7, KLHDC10, KLHDC2,
KLHDC3, KLHDC4, KLHDC8B, KLHDC9, KLHL10, KLHL11, KLHL12, KLHL18, KLHL20, KLHL24, KLHL25P1, KLHL26, KLHL27, KLHL28, KLHL3, KLHL31, KLHL32, KLHL36, KLHL5, KLHL6, KLHL6-AS1, KLHL7, KLHL8, KLK10, KLK13,
KLK2, KLK4, KLK6, KLKP1, KLLN, KLRG1, KLRK1, KMT2A, KMT2B, KMT2C, KMT2E, KMT5A, KMT5B, KMT5C, KNL1, KNOP1, KNSTRN, KNTC1, KPNA1, KPNA2, KPNA4, KPNA5, KPNA6, KPNA7, KPNB1,
KPNB1-DT, KPRP, KPTN, KRABD1, KRABD1-AS1, KRABD2, KRABD3, KRABD4, KRABD5, KRAS, KRCC1, KRI1, KRIT1, KRR1, KRT13, KRT17, KRT18P12, KRT18P57, KRT19, KRT19P2, KRT32, KRT34, KRT36, KRT42P, KRT6A,
KRT7, KRT7-AS, KRT8, KRT89P, KRT8P36, KRT8P41, KRTAP19-7, KRTAP2-3, KRTAP3-3, KRTAP5-AS1, KRTAP9-1, KRTCAP2, KRTCAP3, KRTDAP, KSR1, KTI12, KXD1, KYAT1, KYAT3, L2HGDH, L3HYPDH, L3MBTL3, LACC1, LACTB, LACTB2,
LACTB2-AS1, LACTBL1, LAG3, LAIR1, LAIR2, LAMA1, LAMA3, LAMA4, LAMA5, LAMB1, LAMB2, LAMB3, LAMC1, LAMC3, LAMP1, LAMP3, LAMP5-AS1, LAMTOR1, LAMTOR2, LAMTOR3, LAMTOR4, LAMTOR5, LAMTOR5-AS1, LANCL2, LANCL3,
LAPTM4A, LAPTM5, LARGE1, LARGE1-AS1, LARGE2, LARP1, LARP1B, LARP1BP2, LARP4B, LARP7, LARS1, LARS2, LAS1L, LASP1, LAT, LATS1, LATS2, LAX1, LAYN, LBH, LBHD1, LBR, LBX1-AS1, LBX2, LBX2-AS1,
LCA5, LCA5L, LCDR, LCE1C, LCMT1, LCMT1-AS1, LCMT2, LCN8, LCNL1, LCOR, LCORL, LCP1, LDAH, LDB1, LDB2, LDB3, LDC1P, LDHA, LDHB, LDHBP3, LDHD, LDLR, LDLRAD4, LDLRAP1, LEMD2,
LEMD3, LENG1, LENG8, LENG8-AS1, LEO1, LEPROTL1, LETM1, LETMD1, LFNG, LGALS1, LGALS12, LGALS2, LGALS4, LGALS8, LGALS9, LGALS9B, LGALS9C, LGALSL, LGI2, LGI3, LGI4, LGMN, LGR6, LHFPL2, LHFPL5,
LHPP, LHX2, LHX5, LHX6, LIAS, LIF, LIF-AS2, LIFR, LIFR-AS1, LIG1, LIG3, LIG4, LILRA1, LILRA2, LILRA5, LILRB1, LILRB4, LIM2, LIMA1, LIMCH1, LIMD1, LIMD2, LIME1, LIMK1, LIMK2,
LIMS2, LIN37, LIN52, LIN54, LIN7A, LIN7B, LIN7C, LIN9, LINC-PINT, LINC00051, LINC00216, LINC00222, LINC00229, LINC00240, LINC00297, LINC00336, LINC00339, LINC00347, LINC00383, LINC00452, LINC00454, LINC00460, LINC00467, LINC00471, LINC00472,
LINC00494, LINC00500, LINC00515, LINC00528, LINC00536, LINC00540, LINC00543, LINC00605, LINC00606, LINC00607, LINC00619, LINC00620, LINC00639, LINC00652, LINC00662, LINC00665, LINC00680, LINC00687, LINC00690, LINC00706, LINC00847, LINC00853, LINC00857, LINC00861, LINC00863,
LINC00869, LINC00870, LINC00877, LINC00881, LINC00886, LINC00896, LINC00898, LINC00908, LINC00917, LINC00922, LINC00926, LINC00933, LINC00941, LINC00954, LINC00957, LINC00960, LINC00968, LINC00970, LINC00972, LINC01010, LINC01012, LINC01013, LINC01091, LINC01101, LINC01107,
LINC01111, LINC01115, LINC01116, LINC01121, LINC01124, LINC01126, LINC01128, LINC01132, LINC01134, LINC01140, LINC01142, LINC01145, LINC01152, LINC01162, LINC01164, LINC01169, LINC01176, LINC01194, LINC01215, LINC01227, LINC01229, LINC01233, LINC01235, LINC01258, LINC01262,
LINC01266, LINC01270, LINC01271, LINC01275, LINC01285, LINC01291, LINC01315, LINC01322, LINC01336, LINC01337, LINC01339, LINC01347, LINC01348, LINC01353, LINC01354, LINC01366, LINC01370, LINC01376, LINC01387, LINC01393, LINC01396, LINC01398, LINC01399, LINC01409, LINC01410,
LINC01411, LINC01431, LINC01433, LINC01435, LINC01436, LINC01444, LINC01451, LINC01465, LINC01480, LINC01482, LINC01485, LINC01497, LINC01502, LINC01503, LINC01504, LINC01506, LINC01508, LINC01511, LINC01513, LINC01531, LINC01535, LINC01537, LINC01547, LINC01551, LINC01558,
LINC01559, LINC01562, LINC01567, LINC01569, LINC01585, LINC01589, LINC01605, LINC01607, LINC01619, LINC01623, LINC01634, LINC01635, LINC01637, LINC01638, LINC01647, LINC01653, LINC01657, LINC01679, LINC01684, LINC01686, LINC01703, LINC01708, LINC01736, LINC01748, LINC01762,
LINC01767, LINC01774, LINC01775, LINC01776, LINC01778, LINC01780, LINC01790, LINC01800, LINC01806, LINC01824, LINC01829, LINC01843, LINC01844, LINC01888, LINC01913, LINC01914, LINC01931, LINC01932, LINC01943, LINC01947, LINC01956, LINC01960, LINC01962, LINC01968, LINC01970,
LINC01972, LINC01978, LINC01979, LINC02002, LINC02014, LINC02026, LINC02028, LINC02029, LINC02040, LINC02052, LINC02053, LINC02055, LINC02068, LINC02090, LINC02093, LINC02097, LINC02098, LINC02102, LINC02118, LINC02125, LINC02139, LINC02141, LINC02148, LINC02153, LINC02159,
LINC02166, LINC02167, LINC02168, LINC02169, LINC02174, LINC02175, LINC02217, LINC02218, LINC02243, LINC02250, LINC02257, LINC02274, LINC02288, LINC02293, LINC02304, LINC02321, LINC02324, LINC02328, LINC02343, LINC02352, LINC02361, LINC02363, LINC02366, LINC02367, LINC02377,
LINC02389, LINC02391, LINC02429, LINC02434, LINC02453, LINC02458, LINC02473, LINC02482, LINC02504, LINC02509, LINC02522, LINC02526, LINC02532, LINC02534, LINC02537, LINC02541, LINC02547, LINC02550, LINC02563, LINC02569, LINC02577, LINC02593, LINC02610, LINC02614, LINC02615,
LINC02620, LINC02623, LINC02642, LINC02643, LINC02659, LINC02709, LINC02723, LINC02724, LINC02739, LINC02747, LINC02749, LINC02777, LINC02804, LINC02815, LINC02828, LINC02831, LINC02843, LINC02844, LINC02846, LINC02851, LINC02863, LINC02870, LINC02889, LINC02893, LINC02898,
LINC02901, LINC02908, LINC02909, LINC02930, LINC02941, LINC02963, LINC02971, LINC02980, LINC02982, LINC02987, LINC03002, LINC03009, LINC03011, LINC03014, LINC03015, LINC03033, LINC03034, LINC03040, LINC03053, LINC03064, LINC03093, LINC03123, LINC03143, LINC03146, LINC03209,
LINC03235, LINGO1, LINGO4, LINS1, LIPA, LIPT1, LIPT2, LIPT2-AS1, LITAF, LITAFD, LIX1L, LIX1L-AS1, LLGL2, LLPH, LLPH-DT, LMAN1L, LMAN2, LMAN2L, LMBR1, LMBR1L, LMBRD1, LMBRD2, LMF2, LMLN, LMNA,
LMNB1, LMNB1-DT, LMNB2, LMNTD1, LMNTD2, LMO2, LMO4, LMO7, LMO7-AS1, LMOD1, LMTK1, LMTK2, LMX1B, LMX1B-DT, LNC-LBCS, LNCATV, LNCOC1, LNCTAM34A, LNP1, LNPEP, LNX1-AS1, LNX1-AS2, LNX2, LOC100128059, LOC100128362,
LOC100128770, LOC100129434, LOC100129844, LOC100130357, LOC100130612, LOC100130748, LOC100131041, LOC100131496, LOC100132834, LOC100287148, LOC100287290, LOC100288416, LOC100288637, LOC100289230, LOC100289416, LOC100419073, LOC100419293, LOC100419572, LOC100419774, LOC100419784, LOC100420205, LOC100420321, LOC100421259, LOC100421468, LOC100421775,
LOC100421868, LOC100422053, LOC100422300, LOC100422528, LOC100422549, LOC100422587, LOC100422687, LOC100505942, LOC100505985, LOC100506444, LOC100506869, LOC100506937, LOC100507053, LOC100507250, LOC100507562, LOC100533677, LOC100652758, LOC100996437, LOC100996660, LOC101926907, LOC101926956, LOC101927018, LOC101927143, LOC101927259, LOC101927344,
LOC101927413, LOC101927495, LOC101927572, LOC101927588, LOC101927605, LOC101927608, LOC101927661, LOC101927687, LOC101927727, LOC101927822, LOC101927896, LOC101927993, LOC101928008, LOC101928053, LOC101928295, LOC101928450, LOC101928565, LOC101928622, LOC101928796, LOC101928881, LOC101928893, LOC101928924, LOC101929270, LOC101929372, LOC101929408,
LOC101929470, LOC101929536, LOC101929538, LOC101929566, LOC101929609, LOC101929657, LOC101929698, LOC102723324, LOC102723604, LOC102723701, LOC102723834, LOC102724019, LOC102724023, LOC102724087, LOC102724446, LOC102724768, LOC102724877, LOC105369147, LOC105369167, LOC105369558, LOC105369728, LOC105369885, LOC105369908, LOC105370024, LOC105370047,
LOC105370103, LOC105370455, LOC105370489, LOC105370532, LOC105370764, LOC105370777, LOC105370792, LOC105370921, LOC105370947, LOC105371062, LOC105371083, LOC105371129, LOC105371240, LOC105371279, LOC105371574, LOC105371597, LOC105371734, LOC105371735, LOC105371773, LOC105372126, LOC105372143, LOC105372165, LOC105372295, LOC105372424, LOC105372430,
LOC105372435, LOC105372480, LOC105372705, LOC105372710, LOC105372738, LOC105372753, LOC105372988, LOC105373418, LOC105373888, LOC105374041, LOC105374088, LOC105374593, LOC105374655, LOC105374796, LOC105374901, LOC105375050, LOC105375070, LOC105375341, LOC105375523, LOC105375614, LOC105375826, LOC105375878, LOC105375903, LOC105375924, LOC105376292,
LOC105376805, LOC105376892, LOC105378305, LOC105378333, LOC105378482, LOC105378798, LOC105378933, LOC105379109, LOC107984643, LOC107984948, LOC107985020, LOC107985579, LOC107986178, LOC107986448, LOC107986951, LOC112268136, LOC124900193, LOC124900200, LOC124900224, LOC124900236, LOC124900256, LOC124900268, LOC124900275, LOC124900306, LOC124900307,
LOC124900316, LOC124900339, LOC124900352, LOC124900372, LOC124900398, LOC124900399, LOC124900414, LOC124900428, LOC124900430, LOC124900432, LOC124900435, LOC124900534, LOC124900538, LOC124900541, LOC124900558, LOC124900562, LOC124900637, LOC124901122, LOC124901165, LOC124901355, LOC124901405, LOC124901449, LOC124901509, LOC124901582, LOC124902013,
LOC124902108, LOC124902280, LOC124902453, LOC124902709, LOC124902769, LOC124902824, LOC124902860, LOC124902923, LOC124903031, LOC124903037, LOC124903372, LOC124903422, LOC124903523, LOC124903629, LOC124903852, LOC124903956, LOC124904048, LOC124904154, LOC124904478, LOC124904522, LOC124904546, LOC124904642, LOC124904671, LOC124904686, LOC124904695,
LOC124904882, LOC124904890, LOC124904917, LOC124905119, LOC124905134, LOC124906209, LOC124906345, LOC124906379, LOC124906380, LOC124906712, LOC124906892, LOC124907725, LOC124907878, LOC124909376, LOC124909425, LOC127814295, LOC388282, LOC389602, LOC400026, LOC643381, LOC729654, LOC729707, LOC729732, LOC730098, LOC730668,
LOC780529, LOC93429, LOH12CR2, LOLI1, LONP1, LONP2, LONRF1, LONRF3, LOX, LOXHD1, LOXL2, LOXL3, LOXL4, LPAR1, LPAR2, LPAR3, LPCAT2, LPCAT3, LPCAT4, LPGAT1, LPGAT1-AS1, LPIN2, LPIN3, LPP, LPP-AS2,
LPXN, LRATD1, LRATD2, LRBA, LRCH1, LRCH4, LRFN1, LRFN4, LRG1, LRGUK, LRIF1, LRIG1, LRIG2, LRIG2-DT, LRIG3, LRIG3-DT, LRMDA, LRP1, LRP1-AS, LRP10, LRP11, LRP12, LRP1B, LRP2BP, LRP3,
LRP4, LRP4-AS1, LRP5, LRP6, LRP8, LRPAP1, LRPPRC, LRR1, LRRC1, LRRC14, LRRC2, LRRC25, LRRC27, LRRC28, LRRC3-DT, LRRC32, LRRC34, LRRC37A3, LRRC37A5P, LRRC4, LRRC40, LRRC41, LRRC42, LRRC45, LRRC46,
LRRC47, LRRC49, LRRC51, LRRC52, LRRC52-AS1, LRRC57, LRRC58, LRRC59, LRRC7, LRRC75B, LRRC8A, LRRC8B, LRRC8C, LRRC8C-DT, LRRC8D, LRRC8E, LRRCC1, LRRD1, LRRFIP2, LRRIQ3, LRRK1, LRRK2, LRSAM1, LRTM1, LRWD1,
LSG1, LSM1, LSM10, LSM11, LSM12, LSM14A, LSM2, LSM5, LSP1, LSR, LST1, LTA4H, LTAP1, LTB4R, LTBP3, LTBP4, LTBR, LTC4S, LTN1, LTO1, LTV1, LUC7L, LUC7L2, LUC7L3, LUCAT1,
LUZP1, LVRN, LY6G5C, LY6K, LY6S-AS1, LY75, LY75-CD302, LY86, LY86-AS1, LY9, LYL1, LYN, LYNX1, LYPD1, LYPD3, LYPD5, LYPD6B, LYPLA1, LYPLA2, LYPLAL1, LYPLAL1-DT, LYRM1, LYRM2, LYRM4, LYRM7,
LYSMD1, LYSMD2, LYSMD3, LYSMD4, LYST, LYZ, LZIC, LZTFL1, LZTR1, LZTS2, M1AP, M6PR, MAB21L4, MACC1, MACF1, MACIR, MACO1, MACROD2, MACROH2A1, MAD1L1, MAD2L1, MAD2L1BP, MAD2L2, MADCAM1, MADD,
MAEA, MAEL, MAF, MAF1, MAFA, MAFB, MAFF, MAFG, MAFG-AS1, MAFK, MAFTRR, MAGED1, MAGEF1, MAGI1, MAGI2, MAGI2-AS3, MAGIX, MAGOH, MAGOH-DT, MAGOHB, MAGT1, MAIP1, MAJIN, MAK, MAK16,
MAL2, MALAT1, MALRD1-AS1, MALSU1, MALT1, MAMDC2-AS1, MAMDC4, MAML1, MAML2, MAML3, MAMSTR, MAN1A1, MAN1A2, MAN1B1, MAN1B1-DT, MAN1C1, MAN2A1, MAN2A2, MAN2B1, MAN2C1, MANBAL, MANEAL, MANF, MAOA, MAP1A,
MAP1B, MAP1LC3A, MAP1LC3B, MAP1LC3B2, MAP2K1, MAP2K2, MAP2K3, MAP2K4, MAP2K5, MAP2K5-DT, MAP2K6, MAP2K7, MAP3K1, MAP3K10, MAP3K11, MAP3K12, MAP3K13, MAP3K14, MAP3K21, MAP3K3, MAP3K4-AS1, MAP3K5, MAP3K6, MAP3K7, MAP3K7CL,
MAP3K8, MAP3K9, MAP3K9-DT, MAP4, MAP4K1, MAP4K3, MAP4K3-DT, MAP4K5, MAP7, MAP7-AS1, MAP7D1, MAPDA, MAPK1, MAPK10, MAPK12, MAPK13, MAPK14, MAPK15, MAPK1IP1L, MAPK3, MAPK6, MAPK6-DT, MAPK7, MAPK8, MAPK8IP2,
MAPK8IP3, MAPK9, MAPK9-DT, MAPKAP1, MAPKAPK3, MAPKAPK5, MAPKAPK5-AS1, MAPKBP1, MAPRE2, MAPT, MARCHF1, MARCHF10, MARCHF11, MARCHF2, MARCHF3, MARCHF4, MARCHF5, MARCHF6, MARCHF6-DT, MARCHF7, MARCHF8, MARCHF9, MARF1, MARK1, MARK2,
MARK3, MARK4, MARS1, MARVELD1, MASCRNA, MASP1, MASP2, MAST1, MAST2, MAST4, MASTL, MAT2A, MAT2B, MATCAP1, MATCAP2, MATN1, MATN2, MATR3, MAU2, MAX, MAZ, MB, MBD1, MBD2, MBD3,
MBD5, MBD6, MBIP, MBLAC1, MBLAC2, MBNL1, MBNL1-AS1, MBNL3, MBOAT7, MBP, MBTD1, MBTPS1, MBTPS2, MC1R, MCAT, MCC, MCCC1, MCCC2, MCEE, MCEMP1, MCF2L, MCF2L2, MCF2L2P1, MCFD2, MCHR1,
MCL1, MCM10, MCM2, MCM3, MCM3AP, MCM4, MCM5, MCM7, MCM8, MCM8-AS1, MCM9, MCMBP, MCMDC2, MCOLN1, MCOLN3, MCPH1, MCRIP1, MCRIP2, MCRS1, MCTP1, MCTS2, MCU, MCUR1, MDC1, MDFIC,
MDGA2, MDH1, MDH1B, MDH2, MDK, MDM2, MDM4, MDN1, MDP1, ME1, ME2, ME3, MEA1, MEAF6, MEAK7, MECOM, MECP2, MECR, MED1, MED12, MED12L, MED13, MED13L, MED14, MED15,
MED15P9, MED16, MED17, MED18, MED19, MED20, MED21, MED22, MED23, MED24, MED25, MED26, MED27, MED28, MED29, MED30, MED31, MED4, MED8, MED9, MEDAG, MEF2A, MEF2C, MEF2C-AS1, MEF2D,
MEFV, MEGF11, MEGF6, MEGF8, MEI1, MEIG1, MEIKIN, MEIOB, MEIS2, MELTF, MEMO1, MERTK, MESD, MESDP1, MEST, MET, METAP1, METAP1D, METAP2, Metazoa_SRP, METRN, METRNL, METTL1, METTL13, METTL14,
METTL14-DT, METTL15, METTL16, METTL17, METTL18, METTL21A, METTL22, METTL23, METTL24, METTL25, METTL25B, METTL26, METTL2A, METTL2B, METTL3, METTL5, METTL6, METTL8, METTL9, MEX3A, MEX3C, MFAP1, MFAP3, MFF, MFF-DT,
MFGE8, MFHAS1, MFN1, MFN2, MFSD1, MFSD11, MFSD12, MFSD2A, MFSD6, MFSD8, MGA, MGARP, MGAT1, MGAT4A, MGAT4B, MGAT4C, MGAT5, MGAT5B, MGC16275, MGLL, MGME1, MGP, MGRN1, MGST2, MGST3,
MIA2, MIA3, MIAT, MIATNB, MIB1, MIB2, MICA, MICAL1, MICAL2, MICAL3, MICALL1, MICOS10, MICOS10-DT, MICOS13, MICU1, MICU2, MID1IP1, MIDEAS, MIDN, MIEF1, MIEF2, MIEN1, MIER1, MIER3, MIF,
MIF4GD, MIF4GD-DT, MIGA1, MIGA2, MIIP, MILIP, MILR1, MIMS1, MINCR, MINDY1, MINDY2, MINDY2-DT, MINDY3, MINPP1, MIPEP, MIPEPP3, MIR100HG, MIR101-2, MIR107, MIR1207, MIR1208, MIR1229, MIR1245B, MIR1249, MIR1255B1,
MIR126, MIR1268B, MIR1282, MIR1284, MIR1286, MIR1297, MIR1302-3, MIR1322, MIR138-1, MIR138-2, MIR142HG, MIR145, MIR1468, MIR152, MIR153-1, MIR1538, MIR17HG, MIR181A2HG, MIR182, MIR191, MIR1915, MIR1915HG, MIR193BHG, MIR194-2HG, MIR196A1,
MIR1976, MIR199B, MIR200CHG, MIR210, MIR210HG, MIR2113HG, MIR223HG, MIR22HG, MIR2355, MIR23A, MIR27A, MIR30B, MIR3124, MIR3127, MIR3142HG, MIR3143, MIR3148, MIR3154, MIR3155A, MIR3159, MIR3178, MIR3181, MIR3188, MIR3189, MIR3190,
MIR3199-2, MIR320A, MIR324, MIR340, MIR345, MIR34B, MIR34C, MIR3611, MIR3650, MIR365BHG, MIR3661, MIR3662, MIR3678, MIR3680-1, MIR3681HG, MIR378A, MIR378D1, MIR378D2HG, MIR3913-1, MIR3918, MIR3920, MIR3925, MIR3928, MIR3934, MIR3935,
MIR3939, MIR425, MIR4257, MIR4279, MIR4281, MIR4297, MIR4300HG, MIR4422HG, MIR4425, MIR4430, MIR4433A, MIR4434, MIR4435-2, MIR4435-2HG, MIR4437, MIR4449, MIR4453HG, MIR4470, MIR4476, MIR4477A, MIR4479, MIR4482, MIR4491, MIR4493, MIR449C,
MIR4500HG, MIR4511, MIR4512, MIR4513, MIR4515, MIR4519, MIR4520-2, MIR4521, MIR4522, MIR4525, MIR4530, MIR4531, MIR4537, MIR4637, MIR4638, MIR4642, MIR4645, MIR4646, MIR4661, MIR4666A, MIR4674, MIR4686, MIR4706, MIR4713, MIR4713HG,
MIR4727, MIR4733HG, MIR4740, MIR4754, MIR4757, MIR4759, MIR4777, MIR4795, MIR4797, MIR4802, MIR489, MIR498, MIR4999, MIR5087, MIR5091, MIR5093, MIR5094, MIR5188, MIR5189, MIR5191, MIR5194, MIR548A2, MIR548AC, MIR548AK, MIR548AL,
MIR548AW, MIR548H2, MIR548V, MIR548X2, MIR554, MIR5583-1, MIR5588, MIR567, MIR5684, MIR5685, MIR5693, MIR5695, MIR5696, MIR5700, MIR5708, MIR574, MIR575, MIR5787, MIR583HG, MIR584, MIR596, MIR598, MIR6071, MIR6083, MIR609,
MIR6165, MIR638, MIR645, MIR649, MIR663B, MIR664A, MIR6718, MIR6720, MIR6728, MIR6737, MIR6745, MIR6757, MIR6780A, MIR6781, MIR6790, MIR6813, MIR6815, MIR6821, MIR6841, MIR6846, MIR6853, MIR6860, MIR6864, MIR6882, MIR7-3,
MIR7-3HG, MIR7111, MIR7155, MIR760, MIR762HG, MIR7845, MIR7848, MIR7850, MIR8059, MIR8061, MIR8078, MIR876, MIR9-1HG, MIR9-3HG, MIR933, MIR942, MIR95, MIRLET7A2, MIRLET7I, MIRLET7IHG, MIS12, MIS18A, MIS18BP1, MISFA, MISO1,
MISP3, MITD1, MITF, MIX23, MIXL1, MKKS, MKLN1, MKNK1, MKNK2, MKRN2, MKS1, MLEC, MLF1, MLF1-DT, MLF2, MLH1, MLH3, MLKL, MLLT1, MLLT10, MLPH, MLST8, MLX, MLXIPL, MMAB,
MMACHC, MMADHC, MME, MMP10, MMP11, MMP24OS, MMP25, MMS19, MMS22L, MMUT, MN1, MNAT1, MND1, MNMIP1, MNS1, MNT, MNX1-AS2, MOB1A, MOB3A, MOB3C, MOB4, MOCS1, MOCS3, MOGS, MOK,
MON1A, MON1B, MORC2, MORC3, MORC4, MORF4L1, MORF4L2, MORN1, MORN2, MORN4, MOSPD1, MOSPD2, MOSPD3, MOV10, MOV10L1, MPC2, MPDU1, MPDU1-AS1, MPDZ, MPG, MPHOSPH10, MPHOSPH10P1, MPHOSPH9, MPI, MPLKIP,
MPND, MPO, MPP4, MPP7, MPPE1, MPPED2, MPRIP, MPST, MPV17, MPV17L, MPV17L2, MPZ, MPZL1, MPZL3, MR1, MRAP, MRAP2, MRAS, MRC2, MRE11, MRFAP1, MRFAP1L1, MRFAP1L2, MRI1, MRM1,
MRM2, MRM3, MRNIP, MRNIP-DT, MRO, MROCKI, MROH1, MROH2A, MROH5, MROH7, MRPL1, MRPL10, MRPL11, MRPL12, MRPL13, MRPL15, MRPL16, MRPL17, MRPL18, MRPL19, MRPL2, MRPL20, MRPL20-AS1, MRPL21, MRPL22,
MRPL24, MRPL27, MRPL28, MRPL2P1, MRPL3, MRPL30, MRPL33, MRPL34, MRPL35, MRPL36, MRPL37, MRPL38, MRPL39, MRPL4, MRPL40, MRPL41, MRPL42, MRPL43, MRPL44, MRPL45, MRPL46, MRPL47, MRPL48, MRPL49, MRPL50,
MRPL51, MRPL52, MRPL53, MRPL54, MRPL55, MRPL57, MRPL57P8, MRPL58, MRPL9, MRPS10, MRPS11, MRPS12, MRPS14, MRPS15, MRPS16, MRPS17, MRPS18A, MRPS18B, MRPS18C, MRPS2, MRPS21, MRPS22, MRPS23, MRPS24, MRPS25,
MRPS26, MRPS27, MRPS28, MRPS30, MRPS30-DT, MRPS31, MRPS31P5, MRPS33, MRPS34, MRPS35, MRPS6, MRPS7, MRPS9-AS1, MRRF, MRS2, MRTFA, MRTFB, MRTO4, MS4A1, MS4A13, MS4A14, MS4A3, MS4A6A, MS4A7, MS4A8,
MSANTD2, MSANTD2-AS1, MSANTD3, MSANTD4, MSC, MSC-AS1, MSH3, MSH4, MSH5, MSH5-SAPCD1, MSH6, MSI1, MSI2, MSL1, MSL2, MSL3, MSMO1, MSMP, MSR1, MSRA, MSRB1, MSRB3, MST1, MST1L, MSTO1,
MSX1, MT-ATP6, MT-CO1, MT-CO2, MT-CO3, MT-CYB, MT-ND1, MT-ND3, MT-ND4, MT-ND4L, MT-ND5, MT-ND6, MT-RNR1, MT-RNR2, MT-TA, MT-TC, MT-TD, MT-TE, MT-TF, MT-TG, MT-TH, MT-TI, MT-TL1, MT-TL2, MT-TN,
MT-TP, MT-TQ, MT-TR, MT-TS2, MT-TT, MT-TV, MT-TW, MT-TY, MT1E, MT1F, MT1G, MT2A, MTA2, MTAP, MTARC1, MTARC2, MTBP, MTCH1, MTCH2, MTCL1, MTCL2, MTCO1P12, MTCO1P38, MTCO1P45, MTCO2P5,
MTCO3P12, MTCO3P22, MTCO3P27, MTCO3P4, MTCO3P46, MTCO3P47, MTCP1, MTCYBP18, MTDH, MTDHP3, MTDHP5, MTERF1, MTERF3, MTERF4, MTF1, MTF2, MTFR1L, MTFR2, MTG1, MTG2, MTHFD1, MTHFD1L, MTHFD2, MTHFD2L, MTHFD2P1,
MTHFR, MTHFS, MTIF2, MTIF3, MTLN, MTMR10, MTMR12, MTMR14, MTMR3, MTMR4, MTMR7, MTMR8, MTMR9, MTMR9-AS1, MTMR9LP, MTNAP1, MTND3P19, MTND4LP5, MTND4P35, MTND5P11, MTND5P2, MTND5P9, MTND6P33, MTO1, MTOR,
MTOR-AS1, MTPAP, MTPN, MTR, MTRES1, MTREX, MTRF1, MTRF1L, MTRFR, MTRR, MTSS1, MTTP, MTUS1, MTUS1-DT, MTX1, MUC1, MUC12, MUC12-AS1, MUC20, MUC5B, MUC6, MUL1, MUS81, MUTYH, MVB12A,
MVD, MVK, MX1, MX2, MXD1, MXD3, MXD4, MXI1, MXRA7, MYADM, MYB, MYBBP1A, MYBL1, MYBPC1, MYBPH, MYC, MYCBP, MYCBP2, MYCBP2-AS1, MYCL, MYD88, MYEF2, MYEOV, MYG1, MYH14,
MYH3, MYH7B, MYH9, MYH9-DT, MYL11, MYL12-AS1, MYL12A, MYL12B, MYL5, MYL6, MYL6B, MYL6B-AS1, MYLIP, MYLK, MYLK3, MYNN, MYO10, MYO15B, MYO16, MYO18A, MYO18B, MYO19, MYO1A, MYO1B, MYO1C,
MYO1D, MYO1E, MYO1G, MYO3B-AS1, MYO6, MYO7A, MYO9A, MYO9B, MYOF, MYOM1, MYOM2, MYOM3, MYORG, MYPOP, MYSM1, MYT1L, MZB1, MZF1, MZT1, MZT2A, MZT2B, N4BP1, N4BP2, N4BP2L1, N4BP2L2,
N4BP3, NAA15, NAA16, NAA20, NAA25, NAA30, NAA35, NAA38, NAA40, NAA50, NAA50P2, NAA60, NAA80, NAAA, NAALADL2, NAB2, NABP1, NABP2, NACA, NACA4P, NACC1, NADK, NADK2, NAE1, NAF1

Factor: VDR (vitamin D receptor)
